Organism: Homo sapiens
Source: miEAA, NPInter mature

microRNAs (28):
- hsa-miR-34b-3p
- hsa-miR-151a-3p
- hsa-miR-4326
- hsa-miR-661
- hsa-miR-378a-5p
- hsa-miR-934
- hsa-miR-339-5p
- hsa-miR-708-3p
- hsa-miR-423-5p
- hsa-miR-378d
- hsa-miR-373-3p
- hsa-miR-1184
- hsa-miR-486-3p
- hsa-miR-1976
- hsa-miR-632
- hsa-miR-665
- hsa-miR-3189-3p
- hsa-miR-4500
- hsa-miR-378b
- hsa-miR-493-5p
- hsa-miR-129-5p
- hsa-miR-1200
- hsa-miR-365a-3p
- hsa-miR-129-2-3p
- hsa-miR-616-3p
- hsa-miR-4458
- hsa-miR-3139
- hsa-miR-378c

microRNA set: FMNL1
